TE-5
Homo sapiens, Enrichr library DepMap CRISPR GeneDependency CellLines 2023

Set type: genes whose CRISPR knockout reduces the fitness of a cancer cell line
Resource: https://depmap.org/

Genes (426):
SLC5A5 PPP6C FCGR1A SNRPD3 FAM50A ELOF1 CKAP2L RPL36A HSD17B10 METTL17 MICOS10 PARP6 ANKRD52 TMEM178A DNAJB6 KRT33A H4C1 DIPK1A ZNF593 STRIP1 FASN TEN1 H2AC7 FOXN1 TCERG1
CLK2 PTGES3 STX4 MRPS27 RRP36 PIGH SOX2 EIF3L CCDC12 WDR70 PIGW KIF22 MRPL54 RNASEH2C CYB5B RALBP1 COA3 CAMLG DXO CCND2 HENMT1 ARMH1 TIMM17A FERMT3 FKBP1A
SSX5 TAGLN2 TACC3 DDRGK1 GSTM3 XAGE3 NDUFA5 FAAP24 GRHL2 MRPS31 HOXC10 ATP5MC1 HNRNPA0 EHMT2 LIN54 MRPL14 GMNN RAB11A HJV MRPL23 MPPE1 NPM1 MRPL16 TPRKB TUBE1
NUTM2A MRE11 HSD17B12 AGL DARS2 RNF168 VCL OR7G2 MRPL48 DDX19A TMEM242 CA5A CORO6 LLPH CTNND1 EXO1 RPS2 NASP EXOC4 RPL21 WWTR1 DRG1 TOX4 NDUFS2 NONO
TM2D2 GTSE1 UBE2V1 ZNF689 NAMPT TNS3 BARD1 ICE2 NSMCE2 JUNB SMIM7 UGP2 MTRF1L VTI1B RAB13 TIMM50 SYNPO2L ZNF222 SDHB SCNM1 SOWAHC TULP2 LGALS9 OST4 RGP1
CYC1 TAF6L MTERF3 RPL23A PRKACA SLC4A7 RCOR2 C1orf54 SREBF1 RPL13A UBR5 SETDB1 PDZD4 AIFM1 YWHAZ ATP6V0E1 SPACDR EXT1 LSM12 ME1 KRTAP12-4 KIF2C DPY30 RARS2 SLC6A17
PIK3CA PTDSS1 DRGX VMA21 IMMT DEFB129 PITPNM1 ERCC4 H3C7 MRPL18 PTCD1 AKIRIN1 NAA38 MGAT2 ILK TEAD3 METTL1 SLC33A1 ZNF658 GNAQ HNRNPUL2 NCKAP1 TMEM97 SLC20A1 STXBP3
TGFBR1 WDR88 SEZ6 NDE1 SLC2A1 PROCA1 FOLH1 NDUFB4 CEP135 CKS2 GOT2 ARF1 LTF TLN1 SLC25A1 DPM1 YPEL3 KRTAP4-9 GRAP PEX11B FAR2 PSRC1 KATNB1 MPHOSPH8 CXXC1
IRS4 TRNAU1AP PEX1 LCE3A SPNS1 OR52W1 MAD1L1 CDK6 KRTAP4-3 MIB1 PTK2 TARBP2 ACTR3C RFK EPOP SERINC4 CEP131 RPL7L1 TSLIG3B BRK1 UBA5 TIPRL COQ5 TMEM41B SELENOH
C1QBP NISCH COQ2 LRRC37B AURKAIP1 GPATCH1 CPAMD8 CYB561D1 DHODH MRPL17 SPAG8 HAPSTR1 KLF16 KMT5B TM2D1 ATP5ME NCOA4 TRIM43 RPL35A PIGC OR4K1 TUFM AMY2A CARM1 RPL6
COX11 SRM MRPS7 JMJD6 GPSM3 UFM1 RPSA OVGP1 COX6C RBSN CCIN TMSB10 PARS2 RBM15 TATDN3 BLTP2 LST1 RICTOR ZFC3H1 MRPL15 IDI1 EEF1A1 SCYL1 PEX14 EAF1
MRPS18C IGFLR1 HESX1 MAP3K11 SUGP2 WDR73 MRPS18B COX15 TNPO1 MRM2 NDUFB11 ARMC10 ATMIN WDR36 OR4N2 TECR OR10H5 STAMBP RAPGEFL1 TADA2A CS LCE2C LAMTOR4 PSME3 ZC3H13
KCNA10 SMIM3 BARHL2 CHML VCPKMT STARD7 RPS10 SNAP29 VDAC2 WDR76 FAM222B PROK1 FOXK1 CC2D1B KNTC1 NDUFA6 NSMCE1 TMEM130 TMX1 RAB6A MEAF6 HAPLN2 LIN7C GRSF1 CDC42SE1
PRPF39 P2RX3 CNPY4 TKT ERBB2 RBM12B ALKBH4 SMG1 FANCI LCE1F UBC GPR137C MRPS35 SLC44A3 XRCC4 SEC62 ACACA HNRNPA1 MED24 ZZZ3 IMPDH2 ZC3HC1 CNOT9 OR2T2 RNASEK
KIAA1143 UQCC2 HIKESHI PRORP UQCRQ COX5B CARS2 NME2 FNDC7 PSMG1 DERL2 PCIF1 PRKRIP1 INTS4 DLGAP5 ARID2 TMIGD1 SUMO2 ABHD11 TFAP4 PRAMEF18 VPS36 SEPTIN10 PYURF FAM177A1
ISYNA1 AIF1 HSPA13 TEFM HCCS STK3 EIF1AY RPUSD4 TAF1D KRT8 PNKP MRPL19 NDUFB1 RPL15 CRIPT MSL1 RSPH9 MBLAC1 GLMN TRAPPC14 MRPL46 CHKA GIGYF1 COA6 EML4
TMED5 SLC7A5 P3H1 KCNC4 COA7 UQCR11 DNLZ SLC25A40 RRN3 TASOR2 CMIP SPRR1B FIS1 XRCC2 PPA2 OR10V1 EMC1 RFC1 SLC25A41 SNRNP48 MYO18A ATP5MG NDUFB6 RPRD1B RASD2
CSH2
